Organism: Caenorhabditis elegans
Source: WormBase anatomy annotations

Genes expressed here (3):
- hlh-1 (Myoblast determination protein 1 homolog): WBPaper00001358
- egl-18 (Putative transcription factor egl-18): WBPaper00004833
- elt-6 (Transcription factor elt-6): WBPaper00004833

Structure: MSappppa
Embryonic cell of pedigree MSappppa.
Identifier: WBbt:0006362
Parent terms: is a body wall muscle cell from MS lineage; is a embryonic cell; is a DML muscle
